Organism: Homo sapiens
Source: Harmonizome dataset COMPARTMENTS Text-mining Protein Localization Evidence Scores
Set type: cellular component
Association: protein-cellular component associations from automated text-mining of biomedical literature
Measurement: association by text-mining

Genes (624):
SNAP91, EPS15, ARF1, DNAJC6, AP2M1, AP1M2, TF, AP2B1, CLTC, MYO1G, CLINT1, HSPA8, AKAP13, EPN1, ARHGAP45, CAV1, ARF6, PICALM, HIP1, DAB2, HIP1R, AMPH, COPE, ARRB1, ARRB2,
HAS1, CDKN2A, TFRC, COPB2, GAK, EEA1, DNM2, SYNJ1, DNM1, HLA-A, KRT38, M6PR, GGA1, AAK1, SYNRG, SH3GL2, AP1M1, CLTB, SNX9, GSTM1, AFTPH, FCHO1, ARF3, TGOLN2, SAR1A,
STON2, AP2S1, NECAP1, SEC13, ARFGAP2, CLTA, RAB1B, RAP2B, LDLR, TACC3, NSF, ALK, EGFR, DNAH8, AP1B1, LDLRAP1, IGF2R, HERC1, GGA2, SRC, LAMP1, CDC42, RABEP1, PACS1, OCRL,
MLLT10, LRP2, COPA, BIN1, TOM1, HSPA4, FLOT1, KRT37, AP1G1, ADRB2, FCHO2, ITSN2, AP1G2, TFAP2A, KRT36, SEC24B, CTTN, HGS, FGF19, SCYL2, MYO6, TOM1L1, GOLPH3, AP3D1, EPS15L1,
CBL, TSG101, AP2A1, CD4, ARF4, ARFGAP3, FIG4, SEC24D, HTT, EPN3, ARF5, STX6, TNK2, DENND1A, AGAP1, CKAP5, SYT1, PGRMC1, GRB2, CD63, SMAP2, CCDC83, HLA-C, BST2, INPP5B,
SEC24C, ADORA3, CORO7, KIF13A, COPB1, AP1S1, BAIAP2L2, ARHGAP23, GGA3, CYTH1, CALY, ANXA4, INS, COPG2, CSN1S1, DNM3, ACAP1, AP3S1, RAB22A, COPZ2, LMAN1, ARHGAP20, FLOT2, AP1S2, SORT1,
GPR19, LAMP2, ARHGAP25, ARHGAP12, ARHGAP19, SPTLC3, FURIN, UGT2B17, BRD8, PAK1, CALM3, SNX30, CALM2, CALM1, ALB, GRK2, SFTA2, NEDD4, MOB4, EHD1, VPS35, ERVW-1, GSTA2, BATF2, MIR217,
HPS1, RAC1, SYK, ARHGAP22, SUPT20H, ST8SIA2, CD209, TOM1L2, ARHGAP9, GSTA3, ARR3, GSTA4, GSTA1, LRP6, HLA-B, RAC3, AKT1, STAM, RAB2A, ZBTB3, PIP5K1C, CAV2, PLIN3, LRRN3, CLTCL1,
RNF216, SYP, ATP6AP1, EPN2, SEC23A, STX4, AAGAB, CMTM7, DGCR2, SRGAP1, VTI1B, RAC2, ARFIP1, PIGR, MGAM, TMED2, TMED10, COPZ1, CTSD, PLD1, ARHGAP6, PIP4K2A, RFTN1, EHD2, ODAPH,
BICC1, ALPG, ALPL, ALPP, ARHGAP26, NECAP2, GMIP, NEDD4L, ST6GAL1, RAB8A, SNX21, ITSN1, SLC35F1, TOLLIP, PKN1, RAB1A, A2M, AP4E1, WASF1, ANXA2, STPG1, RCAN1, ASAP1, CLVS1, PCMT1,
RAB32, DNAJC13, PACSIN1, UBASH3A, CD55, ATP11A, KDELR1, NAV2, HERC3, SEC24A, AP1AR, CHN1, KCNK3, NOTCH1, ST8SIA5, ARHGAP27, STON1, ABCA7, RAB31, PRNP, BDP1, PI4K2A, AP2A2, RAB12, SRGAP3,
CAV3, VAMP4, SCYL1, PACSIN3, ARHGAP21, PEX11B, PTAFR, AQP2, ARFRP1, FTL, ARHGAP15, FTH1, INSR, GAPDH, VAMP2, INPP5A, ARHGAP24, CAVIN3, ARHGAP17, HBA1, UBE2W, LMBR1, IGLV1-50, PCSK9, CYTH3,
ARHGAP5, HBA2, DNM1L, ARHGAP1, SNX4, EZR, IL2RA, MBOAT2, GABARAP, APPL1, RHOU, DVL2, RAB11FIP4, DHX9, ANXA7, STAM2, ARC, EXOC3, CD2AP, DENND3, PI3, ARCN1, SEH1L, HPCA, SLC6A4,
APPBP2, SEC31B, GRIN3A, NUP85, AMPD2, WDR72, SGIP1, TBX1, VPS39, BCR, TPM3, SLC2A8, GPR107, CD59, SAG, CDH1, SORL1, DMKN, SCNN1G, ARHGAP4, SMPD1, PEAR1, HPS4, SCD, PLEK,
GPR15, IQSEC1, KCNJ1, PACSIN2, MYLIP, HAL, ARFGEF1, CAVIN1, CSNK2B, DENND1C, TBC1D5, CHRM1, NAPA, PIK3R1, SLC2A12, RAB5A, FN1, AP4B1, HOXA5, GIT1, ADAR, PIK3R2, GPR135, SHOC2, NPC1L1,
RGS19, GALR2, SNX5, RNF111, RAB10, IGF1R, UBA1, MAFG, STAB2, TJP1, SH3BP4, LMAN2, WAS, PMM1, CCR5, DBN1, RAB38, SPG11, NCDN, CST3, SYS1, SNX1, ACKR5, ARHGAP10, PI4KA,
RAB34, CTLA4, GALR1, DENND5A, FYN, MIR214, STRN, FZD4, CDC42EP4, MIDN, GPD1L, CXADR, CFTR, MET, CPD, PRKN, CD79A, FUT3, MIA2, VCL, ADCYAP1R1, STARD8, VAMP3, NUP107, CLCN3,
PRCC, DRD3, CHN2, CSNK2A1, RAB3A, CLDN7, RAB6A, PRKD1, PRB3, UTY, TSPAN7, ABCB11, DHX36, SLC9B2, CERS2, TXNDC17, TRAC, LY9, GLB1, DDX56, PDCD6IP, PDGFB, SPAM1, RD3, CD207,
ACE, C19orf48P, CSTA, ST8SIA6, RACGAP1, KRT32, NTS, KRT35, ARHGAP18, SIGLEC7, ADORA2B, MAFF, HYAL1, SOS1, GCM2, SEC31A, DDX1, ST8SIA4, ULBP2, NTSR1, CDK20, KRT75, BOLL, PCLO, NEUROG1,
BCL2A1, RTN1, TFIP11, AZIN1, CAPN8, KCNK9, NUP133, PDE4C, CD80, GCNT1, WDR36, DNAJA2, NUP37, ARAP1, HELB, CTSB, KLC2, COPG1, CDK13, FLNB, RDH5, MIA3, PREB, SSX2IP, RFK,
NAPG, MAF, EDF1, AHRR, KLC3, KRT31, CTSH, RACK1, VAMP7, STX17, MAP9, PNPLA2, PPAN, NUP153, GLA, TECR, GADD45A, GSAP, DRD4, HLA-DQB1, MAFB, CYP1A2, GP2, NT5C1A, RPS13,
KCNJ4, ITGA2, CABIN1, SPINT1, IL4R, CD19, OSGEP, PER3, IL2, SH2D1A, PCSK6, MSMB, HCFC1, HLA-DMA, BET1, SCFD1, KLHL12, TRIM32, DBNL, PMP2, BICD2, GOSR2, TAP1, RPL19, PDE4B,
KIF5C, GOLGA3, TAPBP, DMRT1, SLC20A1, SLC25A17, SCG3, PDZK1, PLIN2, KRT83, NDN, HLA-DRB1, FOXG1, CAT, CDK5R1, MRM2, CAND1, HPD, RER1, CTSL, GCNT4, SCARF1, PGAM2, DDIT3, NCS1,
MRS2, GCDH, RAB13, SREBF2, STX5, TARP, FYB1, PDE4D, APBA3, RASD1, TFR2, CANX, BICD1, CCNE1, FOXL2, BPGM, PGAM1, PER2, ERP29, SLPI, KLRC3, USP8, ZFYVE16, RAB35, GCNT2,
PEX3, IGHV3-30, TPPP, EHBP1, SLC25A3, NPEPPS, SNX15, MAP4, C1GALT1, SCAP, DCTN4, DOT1L, PLCB1, C4A, OCLN, TFE3, WNT3A, RHO, SNX18, F11R, KCNJ3, KMT2A, ICAM1, PIK3C2A

Gene set: membrane coat
Any of several different proteinaceous coats that can associate with membranes. Membrane coats include those formed by clathrin plus an adaptor complex, the COPI and COPII complexes, and possibly others. They are found associated with membranes on many vesicles as well as other membrane features such as pits and perhaps tubules. (Gene Ontology, GO_0030117)
